Organism: Homo sapiens
Source: Human Reference Atlas ASCT+B tables
Organ: allen brain
References: Siletti, Kimberly et al. 2022. "Transcriptomic diversity of cell types across the adult human brain." bioRxiv. https://doi.org/10.1101/2022.10.12.511898; https://doi.org/10.1101/2022.10.12.511898

Gene markers (2):
- LINC02424 (long independently transcribed non-coding RNA 2424)
- LINC00943 (long independently transcribed non-coding RNA 943)

Cell type: L5ET_113, allen brain
Located in: cerebral cortex
